# histone deubiquitinase activity

Organism: Danio rerio
Source: Gene Ontology annotations
Aspect: molecular function
Evidence codes: IEA electronic annotation

A deubiquitinase that cleaves ubiquitin from a histone protein to which it is conjugated.

Genes annotated directly (1):
- mindy2 (MINDY lysine 48 deubiquitinase 2): enables, IEA

Further genes annotated to more specific terms (2):
- mysm1 (Myb-like, SWIRM and MPN domains 1)
- usp16 (ubiquitin specific peptidase 16)

Identifier: GO:0140934
Parent terms: is a deubiquitinase activity; is a histone modifying activity
Child terms with annotated genes: histone H2A deubiquitinase activity (2)
